Organism: Rattus norvegicus
Source: miEAA, miRWalk GO mature

microRNAs (2):
- rno-miR-1-3p
- rno-miR-290

microRNA set: GO0005770 late endosome
